EHNA
Homo sapiens, Probes & Drugs

Targets (13):
- ADORA1 (adenosine A1 receptor): biochemical pActivity 6.34
- KDM4E (lysine demethylase 4E): biochemical pActivity 4.9
- LEF: biochemical pActivity 4.9
- ADA (adenosine deaminase): inhibitor; biochemical pActivity 8.8
- LMNA (lamin A/C): biochemical pActivity 4.55
- PDE2A (phosphodiesterase 2A): inhibitor; biochemical pActivity 5.3
- NFO: biochemical pActivity 5.1
- BLM (BLM RecQ like helicase): biochemical pActivity 4.85
- ALOX15 (arachidonate 15-lipoxygenase): biochemical pActivity 4.9
- CYP1A2 (cytochrome P450 family 1 subfamily A member 2): biochemical pActivity 4.8
- ALDH1A1 (aldehyde dehydrogenase 1 family member A1): biochemical pActivity 4.4
- CYP3A4 (cytochrome P450 family 3 subfamily A member 4): biochemical pActivity 4.4
- HSD17B10 (hydroxysteroid 17-beta dehydrogenase 10): biochemical pActivity 4.5
